ubiquitin-like protein binding
Drosophila melanogaster, Gene Ontology annotations

Binding to a small conjugating protein such as ubiquitin or a ubiquitin-like protein.

Identifier: GO:0032182
Synonyms: small conjugating protein binding
Parent terms: is a protein binding
Child terms with annotated genes: SUMO binding (2); ubiquitin binding (34)
Aspect: molecular function
Evidence codes: IPI physical interaction

Genes annotated directly (1):
- Atg1 (Autophagy-related 1): enables, IPI with Atg8a PMID:23043107

Further genes annotated to more specific terms (36):
bam, Bub3, casp, CG10435, CG10508, CG10694, CG12024, CG12782, CG14322, CG2701, CG3529, CG42383, CG4968, CG8892, CG9062, dgrn, Faf2, Gga, Hrs, hyd, LUBEL, Mvb12, p47, Rad23, Rae1,
rngo, Rpn13, Rpn13R, Stam, Tab2, Tdg, TSG101, Vps13D, Vps28, Vps36, Wdr92
